NCI-H2122
Homo sapiens, Harmonizome dataset Sanger Dependency Map Cancer Cell Line Proteomics

Link: https://cellmodelpassports.sanger.ac.uk/passports/SIDM00702
Set type: cell line
Association: gene-cell line associations by differential expression of genes across cell lines
Measurement: protein expression by mass spectrometry

Higher abundance (99):
GNPNAT1, FIS1, ARHGEF11, BLVRB, PDHB, CP, LOC102724978, CREG1, AZGP1, CSTA, DNAJC21, CST3, COA6, SP3, RTN4IP1, G6PD, TALDO1, LCN2, TOE1, NAPRT, GCLM, RPUSD2, YRDC, HMGB3, KMT2B,
EPHX1, PBX3, NDFIP1, FECH, HSPG2, PIWIL1, TAB1, CIC, AKR1D1, TXN, ACY1, CLINT1, NQO1, ETFA, CPS1, TKT, NAMPT, MEA1, CES1, CDC123, GLUL, FURIN, CBR3, AKR1C3, COQ3,
CIZ1, HSPA9, MUC5AC, MDH2, CSTB, ME1, AGFG1, UQCRH, ARMC8, S100A9, SRXN1, KYNU, PLA2G4A, LOC105371474, AIMP1, RABEP1, PPIF, PGD, TXNRD2, DPYSL4, CD36, SUCLG2, CBR1, GSR, C1orf122,
TXNL4A, LGALS3BP, AKR1B10, MIA2, ASPH, RNY3P9, UGDH, CEBPB, MED10, S100A8, NDUFAF2, IDH1, MUC5B, CTSD, S100P, GPI, HDGF, LTA4H, NR3C1, AKR1C1, UBFD1, RRP7A, TPD52L1, GGACT

Lower abundance (98):
- SLC9A1 (solute carrier family 9 member A1)
- KDM4E (lysine demethylase 4E)
- MED17 (mediator complex subunit 17)
- SEC24B (SEC24 homolog B, COPII component)
- TYK2 (tyrosine kinase 2)
- MLLT1 (MLLT1 super elongation complex subunit)
- INIP (INTS3 and NABP interacting protein)
- FBP1 (fructose-bisphosphatase 1)
- SPTLC2 (serine palmitoyltransferase long chain base subunit 2)
- QKI (QKI, KH domain containing RNA binding)
- ERCC3 (ERCC excision repair 3, TFIIH core complex helicase subunit)
- GNB1 (G protein subunit beta 1)
- NACC1 (nucleus accumbens associated 1)
- TLN2 (talin 2)
- XAB2 (XPA binding protein 2)
- HGFAC (HGF activator)
- ANAPC7 (anaphase promoting complex subunit 7)
- VTI1A (vesicle transport through interaction with t-SNAREs 1A)
- SLC35B2 (solute carrier family 35 member B2)
- NOL8 (nucleolar protein 8)
- MBD1 (methyl-CpG binding domain protein 1)
- HDAC6 (histone deacetylase 6)
- LYRM4 (LYR motif containing 4)
- GOLGA1 (golgin A1)
- MMP14 (matrix metallopeptidase 14)
- SNIP1 (Smad nuclear interacting protein 1)
- FSCN1 (fascin actin-bundling protein 1)
- SURF4 (surfeit 4)
- ZHX2 (zinc fingers and homeoboxes 2)
- NCOA1 (nuclear receptor coactivator 1)
- MGAT5 (alpha-1,6-mannosylglycoprotein 6-beta-N-acetylglucosaminyltransferase)
- TP53 (tumor protein p53)
- YEATS4 (YEATS domain containing 4)
- GNAI2 (G protein subunit alpha i2)
- PEX5 (peroxisomal biogenesis factor 5)
- CEP131 (centrosomal protein 131)
- DOCK9 (dedicator of cytokinesis 9)
- HAUS7 (HAUS augmin like complex subunit 7)
- UAP1L1 (UDP-N-acetylglucosamine pyrophosphorylase 1 like 1)
- UBXN6 (UBX domain protein 6)
- PPP4C (protein phosphatase 4 catalytic subunit)
- LONP2 (lon peptidase 2, peroxisomal)
- UCKL1 (uridine-cytidine kinase 1 like 1)
- AHRR (aryl hydrocarbon receptor repressor)
- MRPS18A (mitochondrial ribosomal protein S18A)
- WNK1 (WNK lysine deficient protein kinase 1)
- MAN2A1 (mannosidase alpha class 2A member 1)
- CROCC (ciliary rootlet coiled-coil, rootletin)
- CTR9 (CTR9 component of Paf1/RNA polymerase II complex)
- ANK2 (ankyrin 2)
- FHOD1 (formin homology 2 domain containing 1)
- YES1 (YES proto-oncogene 1, Src family tyrosine kinase)
- VSNL1 (visinin like 1)
- NSMCE2 (NSE2 SUMO ligase component of SMC5/6 complex)
- PPHLN1 (periphilin 1)
- DDX50 (DExD-box helicase 50)
- SCUBE1 (signal peptide, CUB domain and EGF like domain containing 1)
- SMC6 (structural maintenance of chromosomes 6)
- CMTR1 (cap methyltransferase 1)
- SNX11 (sorting nexin 11)
- TTC4 (tetratricopeptide repeat domain 4)
- GNA13 (G protein subunit alpha 13)
- SNAPC4 (small nuclear RNA activating complex polypeptide 4)
- TMC4 (transmembrane channel like 4)
- ATP5IF1 (ATP synthase inhibitory factor subunit 1)
- MED15 (mediator complex subunit 15)
- UBL3 (ubiquitin like 3)
- XIAP (X-linked inhibitor of apoptosis)
- CDNF (cerebral dopamine neurotrophic factor)
- NOL9 (nucleolar protein 9)
- ARMCX4 (armadillo repeat containing X-linked 4)
- MED8 (mediator complex subunit 8)
- ZWILCH (zwilch kinetochore protein)
- ACTR1B (actin related protein 1B)
- SERPIND1 (serpin family D member 1)
- NCKAP1L (NCK associated protein 1 like)
- PTRH1 (peptidyl-tRNA hydrolase 1 homolog)
- THOC1 (THO complex subunit 1)
- SRSF4 (serine and arginine rich splicing factor 4)
- RRAS (RAS related)
- PACS1 (phosphofurin acidic cluster sorting protein 1)
- PARP1 (poly(ADP-ribose) polymerase 1)
- LMF2 (lipase maturation factor 2)
- HBS1L (HBS1 like translational GTPase)
- DENND4C (DENN domain containing 4C)
- SUGP2 (SURP and G-patch domain containing 2)
- CHAMP1 (chromosome alignment maintaining phosphoprotein 1)
- EHMT2 (euchromatic histone lysine methyltransferase 2)
- CD46 (CD46 molecule)
- TADA3 (transcriptional adaptor 3)
- EBP (EBP cholestenol delta-isomerase)
- TOM1L2 (target of myb1 like 2 membrane trafficking protein)
- KIF4A (kinesin family member 4A)
- ERI1 (exoribonuclease 1)
- RPTOR (regulatory associated protein of MTOR complex 1)
- NCKIPSD (NCK interacting protein with SH3 domain)
- GCAT (glycine C-acetyltransferase)
- GGCX (gamma-glutamyl carboxylase)
